H3K4me3_brown adipose tissue_mm9_1
Mus musculus (genes given as human orthologs), Harmonizome dataset ENCODE Histone Modification Site Profiles

Set type: histone modification site profile
Association: gene-histone modification site profile associations by modification of histone near gene in cell line
Measurement: histone DNA-binding by ChIP-seq

Genes (2164):
CEP72, CELF5, C5orf34, BARHL2, LTAP1, BAZ1B, ARPC1B, ANKRD13C, ARTN, ACOT7, CIB1, BLNK, ADCK2, ATP6V1B2, AVL9, ADAM5, CADM3, CEP83, CALM1, BLOC1S3, AP2A2, CACNA2D3, TLE5, CCDC88B, BRSK2,
CCDC74A, ANGPTL6, C19orf25, BMP8A, CHRNB4, CERS2, ACTG1, CCT4, ABCB7, ALX3, REX1BD, CCDC97, CD300LG, BEND4, ATP1A3, ABHD12, CFAP184, AP5Z1, CAPG, ARFGEF3, AFAP1L2, NOPCHAP1, ACTL6A, SAMTOR, BRWD3,
B3GALNT2, ACBD3, BTRC, CACNA1F, ATAD1, AGA, CHCHD6, ABHD2, B3GNT2, SPOUT1, AGO3, AAK1, ARPC3, BCAS3, ABHD10, HOATZ, ARPC4, CBX6, ADAT1, ATAD2B, BZW1, ALDH16A1, CHMP2A, ANO10, CDK5RAP3,
ABCD2, AP4B1, ACOX3, ARRB1, ARSG, CHEK1, C1QTNF6, TRMO, ABCF2, CERS5, ARL15, CCDC22, CENPC, ADK, AKAP8, BICD1, ATIC, BIN2, ARK2N, APBB1IP, SPRING1, AP2S1, ARL1, ASB3, ATP5MG,
ADCY1, CHL1, BEND6, AKIRIN2, RBIS, ARHGEF28, CEBPB, CHURC1, ACSS3, ADPRS, ANKRD29, AP1AR, ARFGAP1, ATRNL1, B4GALT3, STUM, CHID1, ATG14, CIMIP5, ACTR10, ASNS, CKB, CCIN, CCDC51, DMAC2,
ARHGAP24, APBA2, CCDC34, CD47, ANAPC15, ATXN2L, CACNG5, ANKS3, ASCL1, CCDC117, ACADVL, AKT1, BCAR1, CCDC122, CCNY, AGO4, ATP7A, ABCA8, C19orf81, ALX4, CD14, BMP7, AZIN2, AIRN, BARD1,
CACNB1, ARFIP2, C6orf141, CHN1, C14orf180, ACAT2, ACAD10, CEP78, CCDC148, BBS1, ACADL, APBB1, ALG6, CCL25, ACOT9, CCDC127, CDC42EP1, ANKRD34B, CFAP77, CEP162, C2CD4D, CHRNB1, AURKA, CDKL1, CCNG2,
CDC42EP2, AVEN, CAPZB, AKTIP, ADSS2, ADCK5, ARAP1, CDC45, ABCG2, ANXA11, ADTRP, ATG4D, CCDC32, CDH1, C1QBP, CHCHD4, ATXN7L2, ARFGAP2, BMAL1, ADGRG2, CD44, CCDC71L, LMTK1, ARMC10, DRC2,
ADCY8, ANKRD49, ALKBH6, CBR3, C2orf81, ARF6, AK3, ACOT11, BLMH, ALG1, CHD9, ANGPT2, CDC40, ATP10A, C17orf100, APEH, BCHE, C19orf12, CDC26, ANAPC5, FAAP100, VPS50, ACER2, AQR, CATSPERD,
CCR5, CCNB1, AMBRA1, CCDC13, BAIAP2, CABIN1, ADGRA3, BCL9, C8orf88, C3, CD200R1, CASC3, ASXL2, ALG14, HDHD5, C1orf50, CCDC174, CBX8, ATN1, ADGRE5, ARC, ABHD17A, ALDH9A1, BCCIP, C1orf174,
C9orf78, BRINP2, CASD1, BLOC1S5, ACSS1, BOK, CDC20, ACTN1, ART3, BUB3, AUH, CHD5, BBS2, ATL3, ANKS1B, CINP, ATG4C, BTG2, KYAT1, CFAP263, CARD19, ACP2, ACOT12, BTBD3, ATP1B1,
CENPH, ZFTA, ASCL2, CDC5L, ATF7IP2, ARHGEF2, C7orf25, TEKTL1, CHCHD2, APP, C11orf71, AK1, ANAPC4, AGRN, CALHM2, CD180, ARHGEF5, ANKRD11, ARCN1, AFF2, CA8, CABCOCO1, APH1B, CACNA1A, CEP97,
ANKRD63, ADM, BFSP1, BBIP1, AREL1, CD59, CCDC71, CDYL2, ABCA3, AIMP1, CDC42EP5, ADAR, C12orf56, C17orf107, ACO1, BBS7, ACY1, ANAPC11, ASB4, CFAP418, ADCY3, ANK3, CCDC62, ATP1B2, ACYP1,
BICDL1, ADAMTS5, ADIPOR1, CHPF2, CD300LB, ASCL4, BMPR2, ADGRG6, AP1G2, B3GNT8, BLOC1S6, ADAP1, FAM241A, CHRAC1, ASB10, BIRC5, ABCA2, CELSR2, BHLHE40, ACKR3, CDC42BPB, ATG4A, AKAIN1, CHCT1, C18orf32,
B3GNT3, CHD3, CCZ1, ANO4, CACUL1, ACP6, ABHD15, ABHD6, ARHGDIB, CAND1, ATP6V1D, ACTN4, AKAP7, GON7, CHMP2B, AMIGO2, CCDC40, BTD, INAVA, CFAP43, CCL11, ATPAF1, CEP104, CCDC142, ASPN,
CLASP2, ABCC9, A4GALT, AMD1, CACNA1H, ATOH1, ATMIN, ASPSCR1, BMPER, CCDC28A, C19orf47, C1QTNF2, BRI3BP, AHI1, AGPS, ABI3, BOLA3, ATF5, CIMIP6, C6orf120, B4GALNT1, CH25H, BACH1, ARRDC1, B4GALT6,
CDKL2, AP4E1, ACOT1, CDKN1C, ANKRD33B, BMERB1, ABTB1, ARL2BP, ARG1, ASF1A, CAPZA2, ARL16, CCDC125, CHCHD1, ATXN3, CASKIN2, CISD1, AKAP13, BCL7B, ARHGEF12, CBL, BCL2, ASCC1, CHST14, ADRA2B,
CD38, CALCRL, CADM4, ADAMTS10, CHODL, CBX4, ANKS1A, ARRDC4, CDIN1, CDKN1B, CCDC134, ADI1, MRNIP, BARX2, ABCB8, C9orf85, MTRFR, AEBP2, CIAO1, ACADM, CHSY3, ART5, AGBL3, AP5S1, AOAH,
ARHGAP11A, ADAM8, ATP5ME, BAG2, CAPN2, CD72, CASP9, AQP7, ADORA1, ADAMTS15, CDV3, ADAMTS20, CDC7, AAMP, CAMK2N1, ATP13A3, CENPW, BRD4, CDKN2C, CA7, CASZ1, CEP112, INTS13, ANO6, ARID4A,
ATG16L2, BRD9, BORA, AGPAT3, ANXA7, ACSL1, CBX3, CIAPIN1, ALDH1A2, AHCYL2, ARL10, ATP6V1H, CCSER2, BHLHE41, CARM1, CDC6, CEP85L, ARPP19, ALX1, BCAS2, ALDH5A1, CLBA1, CHAF1B, BRK1, CDK2,
CARD10, ARNT2, ARHGAP6, ARSK, FAM241B, ADAM11, ANGPTL2, C14orf119, ANKRD54, CD55, CCDC158, C1QC, ACAP2, AHCY, CFD, CA12, B2M, ARGLU1, ABLIM2, ATP8A1, CHMP6, AFAP1, ANKRD52, ANKRD42, CHP1,
APPBP2, ADAMTSL3, C10orf71, ARHGAP44, AP1S3, CANX, ADA, ABCG1, ARMH3, ARMH4, B3GNT5, CEP164, CCNT2, AEBP1, B3GALT4, ACTN3, AKIP1, ADRA1B, APLNR, CASP12, CDK5, ARHGAP27, RIOX1, ARFGAP3, CFAP206,
CERK, CDK5RAP1, ADCY4, SPMIP4, BPTF, CCPG1, CCDC30, ADNP, ARHGEF4, C5orf22, CAMK4, ATG7, B4GALNT3, CCDC3, ALS2CL, CHD2, CDCA7, BRD8, ATP6V1A, CDC42BPA, CENPE, C8orf48, CENPA, CDNF, CENPB,
AZIN1, CACHD1, AXIN2, CASP4, C2CD4B, CAPRIN1, FSAF1, ATXN7L1, AR, CA2, EMSY, ACBD5, ANGPTL1, ATM, AMMECR1, ANG, ASNSD1, ARV1, CCNJL, APPL1, DEPP1, ATF1, ANKRD10, CHLSN, ABL1,
BRAF, APOLD1, ARHGEF6, ARID4B, ADGRA2, ARL6IP1, EPOP, CAT, CDK8, CDK20, CASP1, ALYREF, AMIGO1, ACOX1, FNDC11, CHCHD3, ARL11, BGN, CFAP69, CCDC138, ABHD4, ACTR1B, CFLAR, BTN1A1, CFDP1,
ADGRF5, C1orf52, PGGHG, AOC3, CFAP300, ARSA, ARID5A, AMPD2, CD300A, CBX5, ADCK1, CCNA2, ATXN1L, BCL2L13, ACLY, CHCHD10, BBS9, AMZ2, BCL3, ANKRD16, ADRA1A, ARVCF, CA13, CDCA7L, APOL6,
C5orf63, AFG3L2, CFAP20DC, CHD7, ARHGEF9, ASB1, YJU2, CERS1, MCUB, CDC14A, CCDC91, CCND2, CCDC112, CENPQ, B4GALT7, PRMT2IP, C19orf38, FIRRM, CD200, CDKN2AIP, C12orf60, TWNK, MIX23, ARF4, BLOC1S4,
ADAMTS3, ATOH7, ADO, ARRDC2, CCDC141, ANKRD13D, ATP9B, CAMSAP2, CDC42, ARHGAP31, ACSL5, DCPH1, CENPI, CCT3, ARRB2, CACNA2D1, ACBD7, CLASP1, ANKHD1, CDC25A, ARPC2, BACC1, DNAAF9, BDKRB2, ARHGEF1,
CCDC6, AMPD3, BTG1, CDO1, ARAP2, CDC37L1, AIFM1, ADCY7, CAAP1, BARHL1, ANAPC7, CCDC146, ADRB3, AUTS2, ARHGAP8, CEP55, AHDC1, BACE1, CSTPP1, ABHD16A, ATP5MF, CDK5R1, CAPN10, ACO2, AKR7A2,
BTG3, CD52, CAGE1, ARFIP1, MTNAP1, BICC1, ACVRL1, AKIRIN1, C8orf76, CIPC, ASCC3, CGN, ATP7B, ATP5MC1, BAMBI, AKAP10, CARNMT1, BOD1L1, CASS4, KICS2, BTBD6, CCBE1, CEP126, C1D, BSN,
ABCG4, MYG1, CFAP58, CCNDBP1, ACYP2, APPL2, ATP6V1F, GRK3, APOBEC1, CETN2, ARHGEF17, CBLB, CEP290, BIRC3, ABCB1, CGREF1, B3GNT4, CFAP299, ARID5B, AMFR, BASP1, C1QA, ARHGEF25, B3GNT7, BBLN,
BEND7, CEBPA, APMAP, CACNB2, AARSD1, BRIP1, HAPSTR1, CERCAM, ATG4B, AMER1, AMER2, ANKRD50, QTGAL, ADAM17, C22orf23, BMP5, CD274, INTS15, CCNK, ADGRB2, ADAMTS2, APC, BSCL2, WDCP, ARHGAP4,
ATP2A3, CBR4, CHAF1A, ADCY9, TRAPPC14, ATP11C, CD300LD, BCAP31, CEACAM1, AP1G1, C11orf58, AKAP19, ASL, ARPC1A, ATAD5, CCDC160, CLMB, ABHD14B, C2orf69, ANP32E, CADPS2, ASPH, C1QTNF1, CHST10, CA11,
ATG5, MAIP1, ATF3, C8G, CBFA2T2, C2orf42, FAAP24, SPINDOC, CCDC59, BMF, CCT6A, BCAR3, BAG4, FIMP1, AIP, ARL5B, CCDC85A, CPLANE1, CHIC1, ARMC3, CDSN, C6orf47, C6orf136, ATP5IF1, ARAP3,
CA4, C18orf54, CACNG4, CKS2, ANKIB1, C1QTNF3, ALPL, C8orf82, C3orf38, ARMCX1, CDS1, ACTR1A, ARL4C, COQ8B, ACTR3, ARHGEF3, C1orf74, ANGPT1, KNL1, ARMC2, BCL2L12, SHFL, COA8, CCT7, ATXN2,
CASK, CACYBP, CDK5R2, ANLN, ATP5F1A, ARHGAP33, CD63, ADAMTS1, CCDC177, CDC25B, CHST7, AAGAB, BLVRB, ATF7, SELENOH, CA3, AHNAK, CISD2, AIRIM, ALDH1B1, C1orf198, BRME1, ANKZF1, ALDH3A2, BMP4,
BTAF1, ANKRD46, ACBD4, AATF, CALM3, B3GALNT1, CBARP, CHST1, CDKL4, C6orf118, ERG28, CABLES1, ALDH7A1, AIF1L, CHD1L, APOA1, ANKRD26, CABP7, ATP6V0D1, ALPK1, ACVR2B, ABCD3, CA9, MACIR, CAPN7,
BMP3, BMPR1A, CHRM1, ARHGAP23, ATF6B, CAMSAP1, CENPP, ALAS1, AKR1B1, AGTR1, CHRNA5, CD34, CENPL, CAMK2D, ATG2B, BOLA1, C2, ADRB2, BAG3, BABAM1, ART1, CC2D1A, ARMCX2, AARS1, BATF3,
AKR1E2, TRIR, C14orf93, AKT2, CFAP70, C1QL3, CHKA, CCDC171, ADCYAP1R1, BEGAIN, CAMK1D, HIKESHI, ARHGEF37, ANKFY1, CEPT1, AVP, C19orf44, GPAT4, AKNA, ATAD2, CHST3, CBLL1, ADRB1, ATP5PO, C4orf36,
CCHCR1, ASPHD1, CCT6B, MICOS13, CD9, ANO8, CDC42EP4, BATF2, CABLES2, ADRA1D, TMEM250, C1GALT1C1, ANKH, ATL2, TMEM266, ARHGAP39, CFAP47, ABCE1, CCNF, AMOTL2, CARHSP1, CCNB2, CAMK2B, CFAP276, ADAMTSL4,
ATXN7, C1orf21, CDC73, ANKRD23, LRMDA, CDKAL1, MPIG6B, SLF1, ADAM15, ASIC1, CHRDL1, CCDC124, CDK7, APLP1, CCNI, C16orf54, BRINP1, ALKBH3, CBLC, CDH6, BRAT1, APOC1, ADGRL4, CAPRIN2, C7orf57,
ARHGEF15, CDK18, ANAPC2, BEAN1, TERB1, ARHGEF18, ANKRD28, CHRM2, CCDC47, CBY1, ARHGAP1, C1orf115, AZI2, APRT, CHORDC1, RLIG1, CAMSAP3, C2CD4C, CCDC57, CDC23, UQCC6, ATP6V0E2, C9orf40, RAB5IF, CDA,
BEST3, ARF3, ATP11A, CDC123, CEP170B, CD40, ARL2, ALKBH1, ACP1, CDC42BPG, BAG6, ACVR1C, ABAT, ADPRH, CBLN3, CETN3, ALKBH5, BORCS6, CHST15, BLOC1S2, ARMCX6, CCP110, ATP9A, BAD, CCDC17,
CAB39L, AIFM3, AAMDC, CHD6, APIP, ABLIM3, CCDC43, AGPAT1, CCDC86, ATP13A2, FAAP20, ARHGAP10, TIMM29, ANKLE2, CDK16, ADARB1, ASB6, CD2BP2, CDCA2, ARL13B, ABCB10, ANGPTL8, CELF6, CALML4, ALOX5AP,
CALM2, ADH1A, NKAPD1, AIMP2, BBS4, CDT1, ATP6V1C1, B4GALT1, BNC1, FERRY3, CCDC93, ALAD, BCL7A, AP1S1, C3orf18, ASAP3, CALCOCO1, BRCA2, ATP2C1, AIG1, ACADSB, AP3M1, ASAH1, ACSF2, AEN,
CARF, AVPI1, ARMC9, ADNP2, ADCY2, ATF6, CEP85, BORCS7, CEP70, ADSL, ANKRA2, CERKL, ARHGAP25, C5orf15, ABHD11, CALD1, CCT8, BCL6, ANKRD35, AGTPBP1, CCS, AP4S1, ATP5MC2, ASRGL1, ABRACL,
ATXN1, ALKBH2, CHD1, ABI1, ATP5PB, ATP13A1, CACNA1G, ATG9A, CDC27, CIT, CCDC85C, ARMCX3, BEND3, ADAMTS14, APCDD1, BANF1, BTK, AP1B1, ATP5F1C, ALOXE3, ATP10D, ALG5, RIMOC1, B4GALT4, BYSL,
ACTR6, ATF4, LIAT1, CDADC1, ARNT, C11orf52, AGBL2, CFAP210, ANKS6, ANGEL1, CHCHD7, BIVM, CD99L2, BOC, CAMTA2, CAD, BCOR, ASTN2, C2CD5, BET1L, CDKN2A, ASCC2, CAPN1, C8orf58, BCL11B,
ACAD11, AGK, CCDC159, CILP2, ATP5F1B, ADAMTSL5, ACOT6, NDUFAF8, ARMC6, BRMS1, ABCA5, BRAP, ACD, ANXA6, AKAP12, CBFA2T3, CCDC68, AQP11, HROB, ADHFE1, UTP4, C5AR1, CENPO, C9orf43, AIFM2,
NAXD, CCNJ, CISH, CHIC2, TEDC2, ADAM23, CDCA4, ACADS, ATP5MC3, BRF2, CCDC157, ARG2, ALDH3B1, CERS6, BMP1, ANKRD53, CDS2, CDIPT, BRD2, ASF1B, C12orf57, CHTOP, AK2, CHST11, B3GLCT,
ABT1, ABHD18, AHSA2P, CCDC18, CDCA8, ARHGEF16, ARL6IP5, B3GNT9, AP3S2, ATXN10, ATP2A2, BBX, CFAP20, CERS4, CAV2, ATG12, AGBL4, C1orf159, AMDHD2, ADPGK, BSDC1, BBOF1, ARHGEF39, CAMKMT, ARID3C,
ANKRD24, BRSK1, BMP2K, CENATAC, RTRAF, ARHGEF10, ADPRM, ANXA5, AGAP1, CARD11, AKAP8L, BAIAP3, ARHGAP35, ALDH1L2, APAF1, TMEM273, ARMC5, ANKMY2, CHST12, DGLUCY, ANAPC10, ATP11B, ADAMTS4, CFP, CDK14,
ANAPC13, BAZ1A, NAXE, BZW2, AUP1, BCL9L, CCAR2, PIERCE1, AURKB, AS3MT, ARHGAP17, ARSJ, CEBPG, CDK5RAP2, CCNT1, C11orf65, CAPZA1, BLM, BAHD1, ACSF3, PRXL2C, BNIP1, C2CD2, AARD, CCND3,
C16orf90, CCDC102A, AFF1, AP5B1, BCL2L1, CCDC149, CDK2AP1, BCKDK, ANKRD34A, ALDH2, CITED2, ASB13, CGRRF1, ABHD17C, CCDC166, CACNA1B, CACTIN, ADAMTS17, C15orf61, CES1, B4GALT5, CDH11, CHAC1, CACNA1E, CHUK,
ATG2A, CCDC167, ARIH2, C16orf46, ADCY5, CHM, BTBD10, BLZF1, BTBD1, ATXN7L3B, ILRUN, CCDC15, C2CD4A, HDIP1, ANAPC1, C16orf86, ATE1, CIROZ, ACHE, C1QTNF9, CFAP36, CGNL1, ALMS1, ATP6V1G1, AAAS,
CAND2, AP4M1, ALS2, BBC3, CDK1, AK8, AVPR1A, CHRNA4, BMP2, CHMP7, API5, BTBD2, CCDC126, ABHD14A, VPS35L, ADGRE1, AAR2, CEP95, CCNL2, CDCA5, ARHGEF7, ADISSP, AFF3, KYAT3, SPACA9,
CABYR, ACAD9, AQP1, YJU2B, ACTA2, BOP1, CCNA1, CCDC85B, C1orf53, CEP76, ACAT1, CASKIN1, CDCA3, ADGRD1, CBR1, AARS2, ALOX12, CD48, ANGPTL4, CHRD, ABL2, C11orf24, C2CD3, BRD3, CHAMP1,
CKLF, ANKRD12, ADAM10, C18ORF21, ATL1, ARL8B, C4orf46, AMACR, CKAP2, AMMECR1L, ADRM1, DNAAF19, C6orf62, C1S, CEP295, ALDOA, ACTR8, CD109, ACAP3, C15orf40, APEX2, BCAP29, AP3S1, CCDC83, CD1D,
C2orf68, ADAM9, FNDC10, CDK12, HPF1, CCAR1, ANKRD37, CDC42EP3, CASP6, CCM2, ADAT3, AFG3L1P, AADAT, C2CD2L, CITED1, CCND1, ADD1, ATRIP, AURKAIP1, DMAC2L, CDK2AP2, BMP6, C1R, ACCS, ARHGAP29,
ABI2, ALDH4A1, AOX1, ADAMTS8, CENPF, APOBR, CD37, ATOH8, RMP64, CDK19, CPAP, CAMK2N2, ACOT2, ADIPOQ, GOLM2, GRK2, CCDC69, CFAP57, ATP6V0A2, ANAPC16, RUSF1, ARHGAP9, ARID1B, CDIP1, CCDC28B,
CCDC14, CCDC77, ALDH1L1, BAZ2A, CHSY1, BNIP2, CIITA, CLASRP, CDHR1, ARHGEF11, ADGRL3, ANO1, CASP8, BTBD8, BAG1, AGGF1, ADORA2B, CCDC89, APLP2, AGMO, ARHGAP30, ASAP2, CD82, C1orf35, ZSWIM9,
ADAM22, B9D1, CELSR3, CKAP2L, CBFB, BNIP3L, BBS10, CAMKK2, CHMP4C, ABHD5, ABHD1, CAPNS1, CDH4, BCR, AGFG1, CFAP68, AP3B2, BICD2, C4orf33, CKAP4, ATAT1, CFL2, ARHGAP12, CDC16, CCDC25,
C5orf52, CELSR1, ANTXR2, CCDC61, ANKRD6, ADGRL1, ASPA, CDH20, CATSPER2, ABI3BP, ARL4A, APOE, ACVR1B, AGO2, ARPC5, C21orf91, BUB1, ANXA4, BIRC6, ABCF1, ADAMTS18, ATG13, AHR, C20orf173, ALDH6A1,
BID, ASB15, CC2D1B, ABCA9, CIB2, ALCAM, ARFRP1, CD302, ARHGEF40, ANKRD27, ATP8B4, CCNE1, AHCTF1, BCKDHA, WASHC3, CIDEB, APEX1, ANKEF1, CBX2, PALM2AKAP2, CCDC50, ATAD3A, ATP2B3, AK5, TSLIG2,
AMDHD1, CADM2, AGPAT5, BTBD7, ARL6IP6, ADAMTS6, BPNT1, AGTRAP, BRF1, CHMP3, BOD1, ATG101, ADAMTS19, ARMC8, ATP6V0B, CARD9, CDK10, ATP1A2, ATF7IP, BSPRY, B3GAT3, BAK1, ACSL6, ANP32A, CAV1,
APLN, BIN1, CASP2, CEP15, AASDH, C8orf34, BRIX1, ABHD13, BECN1, ASAP1, CD164, ARHGDIA, ADIPOR2, CC2D2A, CCDC78, ATP5PF, ACOT13, AHSA1, BRD7, CFAP410, ANKRD39, CD2AP, ACTR3B, CENPT, ODR4,
CCDC150, AREG, CDAN1, ZNG1A, CAP1, ANKLE1, C2orf72, AGFG2, BCL11A, CD86, ACTMAP, ADRA2A, CHKB, B9D2, ATOX1, CEP19, ARFGEF1, BPGM, BCAT2, CFAP298, CDK17, BHLHA9, AP1M1, ARL6IP4, BANP,
CFAP100, ATP8B1, CDK6, ATF2, APBA3, CDR2, CISD3, CDKN3, C11orf96, CASP7, CACNA2D2, ANKRD44, B4GALNT4, ANKRD13A, ARL5A, CCDC107, ANXA2, ADORA2A, ADAMTSL1, ARHGAP20, CCDC88A, BLCAP, CCNO, ALG2, APTX,
CFL1, ARHGAP21, C17orf75, ACVR2A, ARHGAP19, BABAM2, CD84, BTF3L4, NOCT, BIK, ATP6V0A1, CEBPD, CCL3, BCL7C, RMC1, ATP6AP1, ABCC10, CBX7, ARHGAP22, CD93, CD81, CKS1B, BCLAF1, APOO, AKAP1,
CEP250, ARMCX5, MTRES1, CDK11B, ALG13, BBS5, BCL6B, ACAA2, ABCF3, BAP1, C17orf58, CDKL3, CENPN, AGPAT2, CHN2, BOLL, CAMKK1, BRPF1, ACSS2, ACOT4, QNG1, ACTB, BACE2, CAPN12, AMD1P2,
ABHD8, CFAP74, CACNB4, CHMP5, ANXA3, BCAT1, ARL5C, BOLA2, ADCY6, BET1, CHRM3, CALCA, ANTXR1, ACTR2, BUB1B, BAX, C11orf91, ALKBH7, ARF1, CEP44, CALR, APH1A, AMPH, ADAM12, ACAD8,
CHMP4B, CCDC80, AP2B1, CHTF18, FMC1, CEP192, MISO1, CEP68, C1RL, CHMP1A, ABCC4, ANKRD40, ACSM5, DORIP1, CAMTA1, C3orf70, CDR2L, CFAP52, CCL24, ABCA1, CITED4, CALR3, BRWD1, CDC25C, BNC2,
ACTL10, CCDC90B, CCDC38, CCNL1, ARMCX4, C20orf96, AFTPH, ATP5F1D, KASH5, ATP6V1E1, AASDHPPT, CARS2, CDC34, AGAP2, CEP120, BCL2L2, C19orf53, BRCC3, ABCC8, CEP89, ALOX5, BTF3, CHTF8, ARHGAP36, AKAP9,
INSYN1, CAMLG, CCDC39, GET3, ATP5F1E, CHST8, ARHGAP28, AKAP5, AXIN1, CDK13, CEP41, APBB3, ARL3, AMER3, ACVR1, CYBC1, CD83, CD36, CEND1, CDC42SE1, C10orf88, CEBPZ, BUD31, CENPM, CELA1,
TMEM121B, BANK1, ATRAID, ALG10B, ARMC7, BMS1, CHP2, ADAMTS7, BCS1L, ATP1A1, ADAM19, CDH3, CACFD1, BRMS1L, ATXN7L3, AFF4, CHPT1, BST2, CCDC137, BTBD9, C1QB, METTL26, BDP1, CFAP119, DIPK2A,
CASP8AP2, BKGD, BPHL, CDH13, ARHGAP26, CEP57L1, ABCD4, AGAP3, ASXL1, CCNH, BBS12, PIERCE2, C5orf24, ASPG, AKR1B10, CARS1, CECR2, CHDH, ARL4D, ACE, CHMP1B, APLF, BAG5, ABCB6, CIRBP,
ACOT8, CDKN2B, ADRA2C, CHCHD5, CD46, CCDC88C, BRCA1, BIRC2, CD320, ACAA1, ADSS1, SVBP, CDKL5, CHD4, AK4, CHEK2, ATG3, ARL14EP, APOOL, CALU, ARAF, ALG11, CCSAP, CEP350, PGCKA1,
C11orf68, CEP57, ATG10, BAZ2B, POLR1G, ANKRD60, VSIR, CDH24, ADAT2, ABCA7, CCT5, ACTN2, AMOTL1, ALDH18A1, CHRNA7, ABCC1, CCDC181, ADAP2, CENPS, ATG16L1, CDK9, CFAP45, CYREN, COXFA4L3, ABTB3,
AKT1S1, AQP3, BIN3, ATP6V1C2, BLOC1S1, CEP63, IFTAP, ABCB4, MOSMO, ACY3, AGL, ODAD3, ANXA1, APBA1, CAMK2G, CASP3, APBB2, BATF, CHRM4, ADIG, CDC42SE2, CAB39, CAPN5, PAXX, CCNYL1,
BTC, ATP6V0C, CAP2, ANKRD9, CCDC92, CCSER1, CCM2L, AFAP1L1, ATPAF2, CCT2, ASXL3, AKAP11, C6orf89, CDPF1, TCIM, AMIGO3, CZIB, CEP128, CABP1, BEND5, BLVRA, ARMC1, B3GALT2, ARSB, CADM1,
CAST, CEP131, ASB7, CA5B, ABCA6, ACIN1, DNAI7, ARMH1, CIZ1, AXL, ATP6V0E1, TMEM268, ARHGEF26, CD80, ARID3A, FAM174C, ATP6V1G2, ATP1B3, AGBL5, ARHGAP42, BUD13, ANP32B, CIART, APC2, BCDIN3D,
GPAT3, ARL8A, VMA22, AJUBA, CCDC184, CD74, ATRX, BCAN, CCNG1, CCDC8, ARFGEF2, ABCD1, CHFR, CARD6, ALG9, UQCC4, CCDC87, CFAP96, POPDC1, CDC37, AP3B1, CGGBP1, AHCYL1, AFMID, ABCB9,
AP1S2, ALG3, BHLHE22, CANT1, ANKRD17, ANK1, AKR1A1, ABCC5, CCDC12, CCDC9B, CAMK1, ARIH1, C1QTNF7, CIDEA, AGO1, ACTR5, CENPU, ACSL4, BCL2L11, ARPC5L, C12orf43, BAHCC1, CHERP, SGF29, C9orf72,
CELF1, CDK4, AP3D1, CDC14B, C3orf80, ALKBH8, CCNE2, AP5M1, CRYBG1, CHPF, ACSL3, BMI1, AACS, ALG8, ABHD3, CD33, BSG, CDH5, APOBEC3B, CEP152, BCO2, ACBD6, COQ8A, XTBD1, TMEM267,
ATP8B2, ATP5MJ, CBLN1, ACER3, ARHGAP18, CCRL2, ADAM33, BCL10, CCDC66, B3GAT2, BRD1, BCAM, CBS, ATR, AP2A1, NCBP3, CD24, AGPAT4, B3GALT6, CDH2, CIRSR, CELF4, CBX1, CENPK, MAPDA,
BFAR, GPRASP3, C3AR1, ARSI, ATP6AP2, ALG12, PHAF1, CENPV, ABHD17B, AMN1, ATRN, CHAD, ADAMTS12, ATP5PD, ASTE1, ALDH1A3, BNIP3, CCDC9, BTNL9, BRPF3, AP2M1, ABCC3, ASPM, ARL6, TOP6BL,
CCNC, C1orf216, ADH5, C1QL4, CHST2, CDH22, ABTB2, ASS1, C2orf76, ATP2B1, CHAC2, BAIAP2L1, C8orf33, C1GALT1
